GO term: positive regulation of establishment or maintenance of bipolar cell polarity regulating cell shape
Species: Candida parapsilosis CDC317
Database: Gene Ontology annotations
Description: Any process that activates or increases the frequency, rate or extent of establishment or maintenance of bipolar cell polarity regulating cell shape.
Identifier: GO:2000247
Parent terms: is a regulation of establishment or maintenance of bipolar cell polarity regulating cell shape; is a positive regulation of establishment or maintenance of cell polarity regulating cell shape
Regulates: positively regulates establishment or maintenance of bipolar cell polarity regulating cell shape
Child terms with annotated genes: positive regulation of establishment of bipolar cell polarity regulating cell shape (1)
Aspect: biological process
Evidence codes: IEA electronic annotation

Genes annotated directly (3):
- CKA1 (casein kinase 2 catalytic subunit): acts upstream of or within, IEA
- CBK1 (serine/threonine protein kinase): acts upstream of or within, IEA
- CST20 (mitogen-activated protein kinase kinase kinase kinase): acts upstream of or within, IEA

Further genes annotated to more specific terms (1):
- SOG2 (Sog2p)
